# BLK

Organism: Homo sapiens
Source: Harmonizome dataset PhosphoSitePlus Substrates of Kinases
Set type: kinase
Association: substrate-kinase associations from low-throughput or high-throughput phosphoproteomics data
Measurement: association by data aggregation

BLK proto-oncogene, Src family tyrosine kinase. This gene encodes a nonreceptor tyrosine-kinase of the src family of proto-oncogenes that are typically involved in cell proliferation and differentiation. The protein has a role in B-cell receptor signaling and B-cell development. The protein also stimulates insulin synthesis and secretion in response to glucose and enhances the expression of several pancreatic beta-cell transcription factors. [provided by RefSeq, Aug 2010] (NCBI Entrez Gene Database, 640)

Genes (4):
DBNL, FCGR2A, FCGR2B, FCGR2C

Link: http://www.ncbi.nlm.nih.gov/gene/640
